# PMC8805254-12916 2022 2245 MOESM2 ESM.docx-0-BRAF BRAF

Organism: Homo sapiens
Source: Enrichr library Rummagene kinases
Set type: gene sets mined from supplementary tables of open-access papers
Resource: https://rummagene.com/

Genes (14):
- CCND2 (cyclin D2)
- BRCA1 (BRCA1 DNA repair associated)
- CDH1 (cadherin 1)
- CCNE1 (cyclin E1)
- CDK4 (cyclin dependent kinase 4)
- CD274 (CD274 molecule)
- BRCA2 (BRCA2 DNA repair associated)
- CCND1 (cyclin D1)
- CBL (Cbl proto-oncogene)
- CDKN1B (cyclin dependent kinase inhibitor 1B)
- CDK6 (cyclin dependent kinase 6)
- CDKN2A (cyclin dependent kinase inhibitor 2A)
- CDK12 (cyclin dependent kinase 12)
- BRIP1 (BRCA1 interacting DNA helicase 1)

Study: PMC8805254
